Organism: Homo sapiens
Source: MSigDB 2026.2.Hs, GO biological process

Members (19):
- ATG14 (autophagy related 14)
- ATP2A2 (ATPase sarcoplasmic/endoplasmic reticulum Ca2+ transporting 2)
- CALM1 (calmodulin 1)
- CHP1 (calcineurin like EF-hand protein 1)
- EZR (ezrin)
- ICAM1 (intercellular adhesion molecule 1)
- MSN (moesin)
- PDZD8 (PDZ domain containing 8)
- PEX16 (peroxisomal biogenesis factor 16)
- PEX26 (peroxisomal biogenesis factor 26)
- RAB7A (RAB7A, member RAS oncogene family)
- ROCK1 (Rho associated coiled-coil containing protein kinase 1)
- SNAP29 (synaptosome associated protein 29)
- SNX3 (sorting nexin 3)
- STX17 (syntaxin 17)
- VAMP8 (vesicle associated membrane protein 8)
- VCAM1 (vascular cell adhesion molecule 1)
- VMP1 (vacuole membrane protein 1)
- ZFYVE27 (zinc finger FYVE-type containing 27)

Gene list: GOBP_MEMBRANE_DOCKING
membrane docking
Exact source: GO:0022406
